Organism: Macaca mulatta
Source: Gene Ontology annotations
Aspect: biological process
Evidence codes: IEA electronic annotation

Genes annotated directly (2):
- ALDOB (aldolase, fructose-bisphosphate B): involved in, IEA
- TP53 (tumor protein p53): involved in, IEA

GO term: negative regulation of pentose-phosphate shunt
Any process that stops, prevents or reduces the frequency, rate or extent of pentose-phosphate shunt.
Identifier: GO:1905856
Parent terms: is a regulation of pentose-phosphate shunt; is a negative regulation of purine nucleotide metabolic process
Regulates: negatively regulates pentose-phosphate shunt
